autosomal dominant nonsyndromic hearing loss 2A
Homo sapiens, GenCC gene-disease validity submissions

Identifier: MONDO:0010817

Genes (1):
- KCNQ4 (potassium voltage-gated channel subfamily Q member 4): definitive (autosomal dominant, Ambry Genetics); strong (autosomal dominant, Labcorp Genetics (formerly Invitae)) PMID:10025409 PMID:10369879; strong (autosomal dominant, PanelApp Australia) PMID:10369879
